ZNF335 (zinc finger protein 335) (part 3 of 3)
Homo sapiens, GTRD 20.06

Method: at least one ChIP-seq meta-cluster of the factor in the promoter, -1000 to +100 bp from the transcription start site

Bound genes, continued:
PCNX4, PCSK1, PCSK1N, PCSK2, PCSK4, PCSK7, PCTP, PCYOX1L, PCYT1A, PDAP1, PDCD10, PDCD11, PDCD2, PDCD5, PDCD6, PDCD6IP, PDCL, PDCL3, PDE1B, PDE3A, PDE4A, PDE4D, PDE4DIPP6, PDE5A, PDE6B,
PDE6D, PDE7A, PDE8A, PDF, PDGFB, PDGFRA, PDHX, PDIA4, PDIA5, PDIK1L, PDK1, PDK3, PDLIM1, PDP2, PDS5A, PDS5B, PDSS1, PDX1, PDXDC1, PDXK, PDXP, PDZD2, PDZD8, PDZRN3, PEA15,
PECR, PEDS1, PEDS1-UBE2V1, PEF1, PELI1, PELI2, PELI3, PELO, PEMT, PEPD, PER3, PES1, PET100, PET117, PEX10, PEX11A, PEX14, PEX2, PEX26, PEX3, PEX5, PEX5L, PEX7, PFAS, PFDN1,
PFDN2, PFDN4, PFDN5, PFKL, PFKM, PFKP, PFN1, PFN2, PGAM1, PGAM5, PGAP2, PGAP4, PGBD5, PGCKA1, PGLS, PGLS-DT, PGM1, PGM2, PGM2L1, PGM5, PGM5P2, PGP, PGRMC1, PGRMC2, PHACTR2,
PHACTR4, PHC1, PHC2, PHETA1, PHF1, PHF11, PHF12, PHF19, PHF2, PHF20, PHF21A, PHF21B, PHF23, PHF24, PHF5A, PHF7, PHGDH, PHKA2, PHKB, PHLDA1-AS1, PHLDA3, PHLDB1, PHLPP1, PHLPP2, PHPT1,
PHTF1, PHYH, PHYKPL, PI4K2A, PI4KB, PIANP, PIAS1, PIAS2, PICART1, PIDD1, PIERCE1, PIERCE2, PIEZO2, PIGL, PIGN, PIGO, PIGO-AS1, PIGQ, PIGS, PIGT, PIGU, PIGV, PIGW, PIGX, PIGZ,
PIH1D1, PIK3CD, PIK3IP1, PIK3R2, PIK3R3, PIK3R4, PIM1, PIMREG, PIN1-DT, PIN4, PINK1, PINLYP, PIP4K2B, PIP5K1B, PIP5K1C, PIPOX, PITPNA, PITPNB, PITPNC1, PITPNM1, PITRM1, PITX1, PIWIL2, PJA2, PJVK,
PKIA, PKIB, PKIG, PKM, PKMYT1, PKNOX1, PKP2, PKP4, PLA2G12A, PLA2G12B, PLA2G4E, PLAA, PLAAT1, PLAC8, PLAU, PLAUR, PLBD2, PLCB3, PLCB4, PLCD1, PLCD3, PLCG1, PLCG1-AS1, PLCXD1, PLCXD2,
PLD2, PLEC, PLEKHA1, PLEKHA3, PLEKHA4, PLEKHA5, PLEKHA6, PLEKHA7, PLEKHA8, PLEKHB2, PLEKHF2, PLEKHG1, PLEKHG2, PLEKHG5, PLEKHH1, PLEKHJ1, PLEKHM1, PLEKHM1P1, PLK2, PLLP, PLP1, PLPP2, PLPP3, PLPP5, PLPP7,
PLS3, PLSCR3, PLSCR4, PLXDC2, PLXNA3, PLXNA4, PLXNB3, PLXNC1, PLXND1, PMEL, PMEPA1, PMM1, PMP22, PMS2P12, PMS2P4, PNCK, PNKD, PNKP, PNMA2, PNO1, PNPLA2, PNPLA3, PNPLA7, PNPO, POC1A,
POC5, PODNL1, POFUT2, POFUT3, POFUT4, POGK, POGLUT2, POGLUT3, POGZ, POLA1, POLA2, POLD2, POLD3, POLD4, POLE, POLE2, POLE3, POLE4, POLH, POLI, POLK, POLQ, POLR1B, POLR1G, POLR2C,
POLR2D, POLR2E, POLR2F, POLR2H, POLR2I, POLR2J, POLR2J3-UPK3BL2, POLR2K, POLR2L, POLR3A, POLR3F, POLRMT, POM121, POMT2, POP4, POPDC3, POR, POU2AF3, POU2F1, POU2F2, POU3F1, POU3F3, POU6F2, PPA1, PPA2,
PPARGC1B, PPCDC, PPCS, PPEF1, PPFIA1, PPFIA3, PPFIA4, PPFIBP2, PPHLN1, PPIA, PPID, PPIE, PPIL1, PPIL3, PPIL4, PPIL6, PPM1B, PPM1H, PPM1K, PPM1K-DT, PPM1N, PPOX, PPP1CA, PPP1CB, PPP1R10,
PPP1R12A, PPP1R12C, PPP1R13B, PPP1R13B-DT, PPP1R13L, PPP1R14C, PPP1R1B, PPP1R26-AS1, PPP1R37, PPP1R3E, PPP1R3F, PPP1R7, PPP2CB, PPP2R1A, PPP2R2A, PPP2R2C, PPP2R2D, PPP2R3A, PPP2R3B, PPP2R3C, PPP2R5B, PPP2R5C, PPP2R5D, PPP3CA, PPP3CA-DT,
PPP3CB, PPP3CB-AS1, PPP3R1, PPP4R1, PPP4R4, PPP6R1, PPP6R2, PPP6R3, PPY, PRADC1, PRAF2, PRCC, PRCP, PRDM10, PRDM10-DT, PRDM11, PRDM15, PRDM2, PRDM4, PRDM6, PRDM6-AS1, PRDM8, PRDX3, PRDX5, PREB,
PRELID3A, PRELID3B, PRELID3BP5, PREP, PREX1, PRICKLE1, PRICKLE3, PRIM1, PRIMA1, PRKAA1, PRKAB2, PRKACA, PRKACB, PRKAG1, PRKAG2, PRKAR1A, PRKAR2A, PRKAR2B, PRKCA, PRKCB, PRKCE, PRKCI, PRKCQ, PRKCQ-AS1, PRKCSH,
PRKCZ, PRKCZ-DT, PRKD2, PRKDC, PRKG1, PRKRA, PRMT1, PRMT2IP, PROCA1, PROM1, PRORP, PROSER1, PROSER2, PROX1, PROX1-AS1, PRPF18, PRPF38B, PRPF40B, PRPF8, PRPSAP1, PRR11, PRR12, PRR13, PRR14, PRR29,
PRR3, PRR36, PRR5L, PRRC2A, PRRC2B, PRRT4, PRSS16, PRSS27, PRTFDC1, PRTG, PRTN3, PRUNE2, PRXL2A, PRXL2B, PRXL2C, PSD, PSD2, PSD2-AS1, PSEN2, PSMA3-AS1, PSMA5, PSMA6, PSMA7, PSMB1, PSMB9,
PSMC2, PSMC3, PSMC3IP, PSMD1, PSMD12, PSMD13, PSMD14-DT, PSMD2, PSMD3, PSMD6, PSMD7, PSMD7-DT, PSME4, PSMG2, PSMG3, PSMG3-AS1, PSMG4, PSORS1C1, PSPC1, PSRC1, PSTPIP1, PTAR1, PTBP2, PTBP3, PTCD1,
PTCH2, PTCHD1, PTGER3, PTGES2, PTGES2-DT, PTGES3L, PTGES3L-AARSD1, PTH1R, PTHLH, PTK2, PTK6, PTMS, PTOV1, PTP4A1, PTPA, PTPMT1, PTPN1, PTPN14, PTPN2, PTPN4, PTPN5, PTPRD-AS1, PTPRG, PTPRG-AS1, PTPRH,
PTPRK, PTPRS, PTPRU, PTRH1, PTRHD1, PTS, PUM3, PURB, PUS1, PUS7, PUSL1, PVR, PVT1, PWP1, PWWP3A, PXDN, PXN, PYCR1, PYCR2, PYGO1, PYM1, QDPR, QKI, QNG1, QPCT,
QPCTL, QSOX1, R3HCC1L, RAB11A, RAB11B, RAB11FIP1, RAB11FIP2, RAB11FIP3, RAB11FIP4, RAB13, RAB14, RAB15, RAB1A, RAB1B, RAB29, RAB38, RAB3A, RAB3B, RAB3C, RAB3IL1, RAB40C, RAB43, RAB4A, RAB4A-AS1, RAB5B,
RAB6A, RAB6B, RAB8A, RABAC1, RABEP1, RABGAP1, RABGAP1L, RABGAP1L-DT, RABGEF1, RABGGTB, RABL2A, RABL2B, RABL6, RAC1, RAC3, RACGAP1, RAD17, RAD21, RAD21-AS1, RAD21L1, RAD51D, RAD52, RAD54B, RAD54L, RAD54L2,
RAE1, RAET1E, RAET1K, RAF1, RAG1, RAI1, RAI14, RALB, RALGDS, RALGPS1, RALY, RAMP2-AS1, RAN, RANBP2, RANBP3, RANBP3-DT, RANBP6, RANGRF, RAP1B, RAP1GAP, RAP1GAP2, RAPGEF3, RAPGEF4, RAPGEF4-AS1, RAPGEF6,
RAPH1, RARA, RARG, RASA1, RASA3, RASAL1, RASAL2, RASAL2-AS1, RASD1, RASEF, RASGEF1A, RASGEF1B, RASGRF2, RASGRP1, RASGRP3, RASIP1, RASL10B, RASSF2, RASSF7, RASSF8, RASSF8-AS1, RB1CC1, RBAK, RBAK-RBAKDN, RBBP5,
RBBP7, RBBP8, RBCK1, RBFA, RBFOX2, RBFOX3, RBIS, RBKS, RBM18, RBM22, RBM24, RBM27, RBM33, RBM33-DT, RBM38, RBM4, RBM41, RBM43, RBM48, RBM4B, RBM6, RBM8A, RBMS1, RBMS3, RBMS3-AS3,
RBMX, RBP7, RBPMS, RBPMS-AS1, RBX1, RC3H1-DT, RC3H2, RCAN1, RCAN2, RCAN2-DT, RCBTB1, RCL1, RCN1, RCN2, RCOR1, RCOR3, RD3, RDH10, RDH10-AS1, RDH11, RDH13, RDH14, RECQL, REEP2, REEP3,
REEP4, REEP6, RELCH, RELL2, RELN, RER1, RERE, RESF1, RETREG1, RETREG2, RETREG3, RETSAT, REX1BD, REXO1, REXO2, REXO5, RF02164, RFC1, RFC4, RFNG, RFT1, RFTN1, RFX2, RFX6, RFXAP,
RGL2, RGMA, RGP1, RGS12, RGS14, RGS16, RGS17, RGS2, RGS20, RGS22, RGS5, RGS7, RHBDD1, RHBDF2, RHCE, RHOA, RHOB, RHOBTB1, RHOC, RHOF, RHOG, RHOT1, RHOT2, RHOXF1P1, RHPN1,
RIBC1, RIBC2, RIC8B, RILP, RIMKLA, RIMKLB, RIMS1, RIMS3, RIMS4, RIN1, RIN3, RIOK2, RIPOR1, RIPOR2, RIT1, RITA1, RLIG1, RLIM, RMC1, RMND5A, RMND5B, RMP24, RMP64, RN7SKP114, RN7SKP175,
RN7SL346P, RN7SL525P, RNA5S12, RNA5SP18, RNA5SP21, RNA5SP283, RNA5SP351, RNASE4, RNASEH2C, RNASEK-C17orf49, RND2, RND3, RNF10, RNF103, RNF103-CHMP3, RNF123, RNF126, RNF13, RNF130, RNF138, RNF141, RNF144A, RNF145, RNF146, RNF150,
RNF152, RNF157-AS1, RNF167, RNF168, RNF170, RNF182, RNF19A, RNF19B, RNF20, RNF207, RNF208, RNF213-AS1, RNF214, RNF216, RNF217, RNF217-AS1, RNF227, RNF24, RNF25, RNF32, RNF32-DT, RNF4, RNF5, RNF6, RNFT2,
RNH1, RNMT, RNPC3, RNPC3-DT, RNPEP, RNPS1, RNU1-1, RNU1-6P, RNU11, RNU4ATAC, RNU5A-1, RNU5B-1, RNU5D-1, RNU6-1, RNU6-470P, RNU6-502P, RNU6-7, RNU6-920P, RNVU1-2, RNVU1-23, RNVU1-3, RNVU1-4, ROBO2, ROCK1, ROGDI,
ROM1, ROR1, ROR2, RORA, ROSSALIND, RP9, RPAIN, RPH3AL, RPL10, RPL12, RPL13A, RPL13P5, RPL18A, RPL21, RPL21P122, RPL21P92, RPL22, RPL23A, RPL23AP7, RPL23AP79, RPL23AP82, RPL24, RPL27A, RPL28, RPL30,
RPL32P3, RPL35A, RPL36, RPL38, RPL39, RPL41, RPL7, RPL7AP47, RPL7L1, RPL7P3, RPLP2, RPN1, RPP14, RPP21, RPP25, RPP25L, RPP38, RPP38-DT, RPP40, RPRM, RPRML, RPS10, RPS10-NUDT3, RPS11, RPS12,
RPS13, RPS14, RPS15A, RPS17P6, RPS17P7, RPS19, RPS19BP1, RPS2, RPS21, RPS23, RPS24, RPS25, RPS26, RPS27A, RPS27L, RPS29, RPS3, RPS3A, RPS4XP16, RPS5, RPS6, RPS6KA1, RPS6KA2, RPS6KA4, RPS6KA5,
RPS6KB2, RPUSD1, RPUSD3, RRAGC-DT, RRAGD, RRBP1, RREB1, RRM1, RRP1, RRP12, RRP1B, RSAD1, RSBN1, RSPH3, RSPH4A, RSPO3, RSPO4, RSRC1, RSRP1, RSU1, RTCA, RTEL1, RTEL1-TNFRSF6B, RTKN, RTL10,
RTL6, RTL8B, RTN2, RTN3, RTN4, RTN4R, RTN4RL1, RTRAF, RUFY1, RUFY2, RUMY2, RUNDC1, RUNDC3B, RUNX2, RUNX3, RUSC1, RUSC1-AS1, RUSF1, RUSF1-DT, RUVBL1, RWDD1, RWDD2B, RWDD3, RWDD3-DT, RXFP4,
RXRB, RXYLT1, RYR2, RYR3, RYR3-DT, S100A10, S100A14, S100A2, S1PR1, SACK1G, SALL1, SALL2, SAMD10, SAMD11, SAMD13, SAMD14, SAMD3, SAMD5, SAMTOR, SANBR, SAP30, SAP30-DT, SAP30L, SAPCD2, SAR1A,
SAR1B, SARAF, SARNP, SART3, SASH1, SASS6, SATB1, SATB2, SAXO5, SAXO6, SBDS, SBNO1, SBNO1-AS1, SBNO2, SCAANT1, SCAF11, SCAF4, SCAF8, SCAI, SCAMP1, SCAMP5, SCAND1, SCAP, SCARB1, SCARB2,
SCARNA13, SCARNA17, SCCPDH, SCD, SCG2, SCLY, SCMH1-DT, SCML1, SCN1B, SCN8A, SCNN1A, SCNN1G, SCO1, SCO2, SCOC, SCPEP1, SCRIB, SCRN1, SCRT1, SCRT2, SCTR-AS1, SCUBE1-AS1, SCUBE3, SCYL1, SCYL3,
SDAD1P1, SDC1, SDCBP, SDCBP2, SDCCAG8, SDHAF2, SDHB, SDHC, SDR39U1, SDS, SEC11A, SEC11C, SEC14L1, SEC14L5, SEC16A, SEC22C, SEC24B, SEC24C, SEC24D, SEC31A, SEC61A1, SEC61A2, SEC61B, SECISBP2L, SEH1L,
SEL1L, SELENOF, SELENOOLP, SELENOW, SELPLG, SEMA3A, SEMA3C, SEMA4A, SEMA4D, SEMA4F, SEMA6A, SEMA6C, SEMA7A, SENP1, SENP6, SEPHS1, SEPHS1P6, SEPTIN1, SEPTIN10, SEPTIN11, SEPTIN2, SEPTIN3, SEPTIN4-AS1, SEPTIN5, SEPTIN7P2,
SEPTIN7P9, SEPTIN8, SEPTIN9, SERF2, SERGEF, SERINC2, SERPINA12, SERPINB8, SERPINE1, SERPINE2, SERPINH1, SERPINI1, SERTAD2, SERTAD4, SESTD1, SET, SETBP1, SETD1A, SETD1B, SETD2, SETD4, SETD5, SETD6, SETD9, SETX,
SEZ6L2, SF3A2, SF3B1, SF3B2, SF3B3, SF3B4, SF3B5, SF3B6, SFMBT1, SFPQ, SFRP5, SFSWAP, SFT2D1, SFT2D2, SFXN1, SFXN2, SFXN4, SFXN5, SGCB, SGK1, SGMS1, SGPP1, SGSH, SGSM1, SGSM2,
SGTA, SH2B2, SH2D5, SH2D6, SH3BGR, SH3BGRL2, SH3BGRL3, SH3BP4, SH3D19, SH3GL3, SH3GLB1, SH3KBP1, SH3RF1, SH3RF3, SHANK1, SHANK2, SHARPIN, SHB, SHF, SHFL, SHISA2, SHISA5, SHISA7, SHLD2P1, SHMT1,
SHOC2, SHOX2, SHPRH, SHROOM1, SHROOM3, SIAE, SIAH1, SIK3, SIL1, SIM1, SIMC1, SIPA1L3, SIRAL1, SIRAL2, SIRPA, SIRT1, SIRT2, SIRT3, SIRT5, SIRT7, SIX2, SIX4, SKA2, SKIC8, SKIDA1,
SKOR1-AS1, SKP1, SKP2, SLC10A7, SLC11A2, SLC12A4, SLC12A5, SLC12A5-AS1, SLC12A7, SLC12A8, SLC12A9, SLC12A9-AS1, SLC13A3, SLC13A4, SLC16A1, SLC16A10, SLC16A2, SLC16A6, SLC17A5, SLC17A7, SLC17A9, SLC18A3, SLC1A2-AS2, SLC1A3, SLC1A4,
SLC20A1, SLC20A2, SLC22A15, SLC22A20P, SLC22A23, SLC22A5, SLC23A1, SLC23A2, SLC24A3, SLC25A1, SLC25A10, SLC25A11, SLC25A12, SLC25A14, SLC25A15, SLC25A17, SLC25A22, SLC25A24, SLC25A25, SLC25A28, SLC25A29, SLC25A30, SLC25A33, SLC25A35, SLC25A36,
SLC25A37, SLC25A39, SLC25A40, SLC25A46, SLC25A5, SLC25A5-AS1, SLC25A51, SLC25A6, SLC26A11, SLC27A1, SLC27A6, SLC28A1, SLC29A2, SLC2A1, SLC2A1-DT, SLC2A13, SLC2A4, SLC2A4RG, SLC2A8, SLC30A1, SLC30A3, SLC30A7, SLC31A1, SLC33A2, SLC35A1,
SLC35A3, SLC35A4, SLC35B1, SLC35B2, SLC35B4, SLC35C1, SLC35E1, SLC35E3, SLC35F2, SLC35F3, SLC35F4, SLC35F6, SLC35G2, SLC35H1, SLC37A1, SLC37A4, SLC38A10, SLC38A11, SLC38A2, SLC38A3, SLC38A4, SLC38A4-AS1, SLC39A1, SLC39A13, SLC39A3,
SLC39A4, SLC39A7, SLC39A8, SLC40A1, SLC41A3, SLC41A3-AS1, SLC43A1, SLC43A2, SLC44A3, SLC44A3-AS1, SLC46A1, SLC48A1, SLC4A2, SLC4A4, SLC4A7, SLC50A1, SLC52A2, SLC5A3, SLC61A1, SLC66A1, SLC66A2, SLC67A1, SLC6A12, SLC6A6, SLC6A8,
SLC75A1, SLC7A6, SLC7A7, SLC8A3, SLC9A5, SLC9A6, SLC9A7, SLC9A7P1, SLCO2A1, SLCO3A1, SLCO5A1, SLCO5A1-AS1, SLF2, SLIT1, SLIT2, SLTM, SLU7, SLX4IP, SLX9, SMAD2, SMAD4, SMAD6, SMAD7, SMAGP, SMAP1,
SMARCA2, SMARCAD1, SMARCAD1-DT, SMARCC1, SMARCD2, SMARCD3, SMC1A, SMC1B, SMC2, SMC3, SMCHD1, SMCO4, SMCR8, SMG1P1, SMG1P3, SMG1P5, SMG5, SMG6, SMG7, SMG8, SMIM10L2A, SMIM12, SMIM13, SMIM15, SMIM19,
SMIM2-AS1, SMIM20, SMIM5, SMIM7, SMPD2, SMPD4, SMS, SMTNL2, SMUG1, SMURF1, SMYD3, SMYD4, SNAI1, SNAP47, SNAPC2, SNAPC3, SNAPIN, SNCAIP, SNCB, SND1, SNED1, SNHG10, SNHG12, SNHG16, SNHG19,
SNHG20, SNHG29, SNHG31, SNHG32, SNN, SNORA13, SNORA14B, SNORA16A, SNORA78, SNORD101, SNORD15A, SNORD35B, SNORD42B, SNORD46, SNORD48, SNORD49A, SNORD55, SNORD60, SNRNP35, SNRNP40, SNRNP70, SNRPA, SNRPC, SNRPD2, SNRPD3,
SNTA1, SNTG2, SNTG2-AS1, SNU13, SNX1, SNX10-AS1, SNX12, SNX14, SNX16, SNX18, SNX24, SNX25, SNX29, SNX30, SNX30-DT, SNX31, SNX6, SNX9, SOAT1, SOCS1, SOCS2, SOCS2-AS1, SOCS5, SOCS7, SOD1,
SOD2, SON, SORCS1, SOS1, SOS2, SOWAHA, SOWAHC, SOX12, SOX13, SOX18, SOX21, SOX21-AS1, SOX6, SOX8, SP2, SP3, SP5, SP6, SP8, SP9, SPACA5, SPACA6, SPACA9, SPAG16, SPAG17,
SPAG4, SPAG5, SPAG7, SPAST, SPATA13, SPATA18, SPATA24, SPATA2L, SPATA33, SPATA4, SPATS2, SPC24, SPCS1, SPDL1, SPECC1, SPECC1L, SPECC1L-ADORA2A, SPEF1, SPEN, SPG21, SPICE1, SPIN1, SPIN2B, SPINDOC, SPINT1,
SPINT2, SPIRE1, SPIRE2, SPMAP2L, SPOCK1, SPOUT1, SPPL2A, SPPL3, SPRED1, SPRED3, SPRING1, SPRTN, SPRY4, SPRYD3, SPRYD7, SPSB3, SPTAN1, SPTB, SPTBN4, SPTSSA, SPTSSB, SQOR, SQSTM1, SRCAP, SRCAP-AS1,
SRCIN1, SRD5A1, SREBF2, SRGAP1, SRGAP2C, SRI, SRM, SRP14, SRP14-DT, SRP54, SRP68, SRPK2, SRPRB, SRRD, SRRM1, SRRM2, SRRM2-AS1, SRRM3, SRRM5, SRSF10, SRSF11, SRSF12, SRSF3, SRSF6, SRSF9,
SS18, SS18L2, SSBP2, SSBP3, SSBP4, SSH1, SSPN, SSR2, SSR3, SSR4P1, SSTR2, SSU72, SSU72-AS1, ST13, ST20, ST20-MTHFS, ST3GAL1, ST3GAL2, ST3GAL4, ST3GAL5, ST6GAL1, ST6GAL2, ST6GALNAC2, ST6GALNAC4, ST6GALNAC6,
ST7-OT4, ST8SIA5, STAB1, STAC2, STAG1, STAG1-DT, STAG2, STAG3L3, STAG3L4, STAG3L5P, STAM, STAM-DT, STAM2, STAMBP, STAP2, STARD10, STARD3, STAT1, STAT2, STAT5B, STAU1, STEAP1, STEAP3, STIL, STIM2,
STIM2-AS1, STK10, STK11, STK16, STK17B, STK24, STK25, STK3, STK32C, STK33, STK35, STK36, STK38L, STMN1, STMN3, STN1, STOM, STOX1, STPG1, STRA6, STRADB, STRBP, STRIP2, STT3A, STT3A-AS1,
STUB1, STUB1-DT, STX11, STX16, STX16-NPEPL1, STX1A, STX1B, STX2, STX7, STXBP4, STXBP5, STXBP5-AS1, STXBP5L, SUB1, SUCLA2, SUCLA2-AS1, SUCLG1, SUDS3, SUGP1, SUGP2, SUGT1P3, SULF2, SULT1A1, SULT4A1, SUMO2,
SUN1, SUN2, SUPT20H, SUPT4H1, SUPT5H, SUPV3L1, SURF1, SURF2, SUSD1, SUSD4, SUSD5, SUV39H1, SUV39H2, SUZ12, SVIL, SWT1, SYBU, SYCE1L, SYCP2, SYCP2L, SYF2, SYK, SYMPK, SYN2, SYNC,
SYNCRIP, SYNDIG1, SYNE1, SYNE2, SYNGAP1, SYNGR1, SYNGR2, SYNGR3, SYNJ1, SYNM, SYNPO, SYNPO2, SYNPO2L, SYNRG, SYPL1, SYT12, SYT14, SYT2, SYT5, SYT6, SYT9, SYTL2, SYVN1, SZRD1, SZT2,
TAB2, TAC1, TACC1, TACC2, TACC3, TACR2, TADA1, TADA2B, TADA3, TAF11, TAF15, TAF1A, TAF1A-AS1, TAF4, TAF5, TAF6, TAF8, TAF9, TAFAZZIN, TALDO1, TANGO2, TANGO6, TAP1, TAP2, TAPT1,
TAPT1-AS1, TARBP2, TARS3, TAS1R3, TATDN2, TBC1D12, TBC1D14, TBC1D16, TBC1D17, TBC1D19, TBC1D2, TBC1D20, TBC1D22A, TBC1D2B, TBC1D32, TBC1D4, TBC1D5, TBC1D8B, TBC1D9, TBCA, TBCB, TBCC, TBCCD1, TBCD, TBCK,
TBK1, TBKBP1, TBL1X, TBL1XR1, TBP, TBPL1, TBX1, TBX2, TBX20, TBX6, TBXA2R, TBXAS1, TBXT, TC2N, TCAF1, TCAIM, TCEA2, TCEAL1, TCEANC2, TCF12, TCF19, TCF25, TCF3, TCF4, TCF7,
TCF7L2, TCHP, TCP1, TCTA, TCTN1, TDRD12, TDRD3, TDRD7, TDRKH, TEAD2, TEAD4, TEC, TECR, TEDC1, TEDC2, TEF, TEFM, TEKT1, TEN1, TEN1-CDK3, TENM3, TENT2, TENT4A, TENT4B, TENT5A,
TENT5B, TENT5C, TENT5C-DT, TEP1, TEPSIN, TERF2, TESK1, TET2, TET3, TEX22, TEX38, TFAP2A, TFAP2C, TFCP2, TFEB, TFPI2, TFRC, TGFB1I1, TGFB3, TGFBI, TGFBRAP1, TGIF1, TGIF2, TGIF2-RAB5IF, THAP10,
THAP11, THAP12, THAP2, THAP4, THAP7, THAP7-AS1, THBS3, THEM6, THEMIS2, THNSL1, THNSL2, THOC1, THOC3, THOC6, THOC7, THRA, THRAP3, THRB, THSD1, THSD4, THSD7A, THTPA, THUMPD2, THUMPD3-AS1, THYN1,
TIAL1, TIAM1, TICRR, TIGAR, TIGD6, TIGD7, TIMM13, TIMM21, TIMM23, TIMM23B, TIMM29, TIMM44, TIMM8A, TIMP2, TINF2, TIPE1, TIRAP, TK1, TKT, TLCD1, TLCD3A, TLCD3B, TLCD4, TLCD4-RWDD3, TLE2,
TLE3, TLE4, TLE5, TLE6, TLL2, TLN2, TLR3, TLX3, TM2D2, TM2D3, TM4SF19-AS1, TM7SF2, TM9SF1, TM9SF2, TM9SF4, TMA7, TMCC1, TMCC1-DT, TMCC2, TMCC3, TMCO1, TMED1, TMED10, TMED4, TMED7,
TMED7-TICAM2, TMEFF1, TMEM101, TMEM102, TMEM109-DT, TMEM11, TMEM11-DT, TMEM116, TMEM120A, TMEM120B, TMEM121, TMEM123, TMEM123-DT, TMEM127, TMEM129, TMEM130, TMEM131, TMEM132A, TMEM132E, TMEM132E-DT, TMEM134, TMEM138, TMEM14B, TMEM150A, TMEM150C,
TMEM161B, TMEM161B-DT, TMEM163, TMEM167A, TMEM167B, TMEM167B-DT, TMEM170A, TMEM179, TMEM179B, TMEM18, TMEM18-DT, TMEM184B, TMEM185A, TMEM186, TMEM187, TMEM191C, TMEM198B, TMEM200A, TMEM200B, TMEM200C, TMEM201, TMEM208, TMEM214, TMEM217, TMEM218,
TMEM221, TMEM229A, TMEM229B, TMEM232, TMEM237, TMEM238, TMEM248, TMEM25, TMEM250, TMEM255B, TMEM256, TMEM258, TMEM259, TMEM263, TMEM263-DT, TMEM33, TMEM37, TMEM38A, TMEM39A, TMEM39B, TMEM42, TMEM43, TMEM50A, TMEM50B, TMEM51,
TMEM51-AS1, TMEM53, TMEM54, TMEM59L, TMEM62, TMEM64, TMEM65, TMEM69, TMEM70, TMEM74B, TMEM79, TMEM80, TMEM86A, TMEM87A, TMEM87B, TMEM91, TMEM94, TMEM97, TMEM98, TMEM9B, TMLHE, TMPO, TMPPE, TMSB10, TMTC2,
TMUB1, TMUB2, TMX3, TNC, TNFAIP3, TNFAIP8, TNFRSF10C, TNFRSF12A, TNFRSF13C, TNFRSF17, TNFSF12, TNFSF12-TNFSF13, TNIP3, TNK2, TNKS, TNKS2, TNKS2-DT, TNNT1, TNPO2, TNPO3, TNRC6A, TNS2, TNS2-AS1, TOB1, TOE1,
TOLLIP, TOMM20, TOMM22, TOMM40, TOMM40L, TOMM70, TOP1MT, TOP2A, TOP2B, TOP3A, TOP6BL, TOPORS, TOR1A, TOR1AIP1, TOR1B, TOR2A, TOX2, TP53, TP53BP1, TP53BP2, TP53I3, TP53TG1, TP53TG5, TPI1, TPI1P2,
TPK1, TPM3P9, TPP2, TPR, TPRA1, TPRKB, TPRN, TPST1, TPST2, TPT1, TRABD, TRAF2, TRAF3IP2, TRAF5, TRAF6, TRAJ61, TRAK1, TRAK2, TRAM1, TRAM2, TRAM2-AS1, TRAP1, TRAPPC10, TRAPPC14, TRAPPC4,
TRAPPC9, TRAV12-2, TRBV12-2, TRBV20-1, TRCR1, TRERF1, TRIB3, TRIM11, TRIM16L, TRIM2, TRIM24, TRIM25, TRIM27, TRIM28, TRIM3, TRIM32, TRIM33, TRIM35, TRIM36, TRIM37, TRIM39, TRIM4, TRIM41, TRIM45, TRIM47,
TRIM58, TRIM65, TRIM68, TRIP13, TRIP4, TRIP6, TRIQK, TRIR, TRIT1, TRMO, TRMT10A, TRMT11, TRMT112, TRMT1L, TRMT44, TRNAU1AP, TRNP1, TRO, TROAP, TRPA1, TRPC4, TRPC4AP, TRPS1, TSACC, TSC22D1,
TSC22D2, TSEN34, TSEN54, TSFM, TSG101, TSHZ2, TSHZ3, TSKU, TSKU-AS1, TSLIG2, TSLIG3B, TSLIG3C, TSLP, TSN, TSNARE1, TSNAX, TSNAX-DISC1, TSNAX-DT, TSPAN12, TSPAN14, TSPAN17, TSPAN4, TSPAN5, TSPAN9, TSPEAR-AS1,
TSPYL1, TSR1, TSSK3, TTBK1, TTBK2, TTC12, TTC19, TTC23, TTC24, TTC28, TTC28-AS1, TTC29, TTC31, TTC36-AS1, TTC39C, TTC39C-AS1, TTC5, TTC7A, TTC8, TTC9, TTC9-DT, TTC9C, TTF1, TTF2, TTLL12,
TTLL13, TTLL5, TTLL7, TTLL9, TTPA, TTYH2, TUB, TUBA1B, TUBA1C, TUBA4A, TUBB2A, TUBB4A, TUBB4B, TUBB6, TUBG1, TUBG2, TUBGCP2, TUFM, TULP2, TULP3, TULP4, TUT1, TVP23C, TVP23C-CDRT4, TWNK,
TWSG1, TWSG1-DT, TXLNB, TXLNG, TXN2, TXNDC11, TXNDC16, TXNDC5, TXNL1, TXNL4A, TXNL4B, TXNRD1, TXNRD2, TXNRD3, TYMS, TYW1, TYW3, TZMP1, U2AF1L4, U2AF2, U47924.2, U62317.1, UAP1, UAP1L1, UBA1,
UBA5, UBA6, UBA6-DT, UBAC1, UBALD1, UBAP2, UBB, UBC, UBE2A, UBE2D4, UBE2E1, UBE2E3, UBE2F, UBE2F-SCLY, UBE2I, UBE2J2, UBE2L3, UBE2L6, UBE2Q2, UBE2Q2P1, UBE2Q2P12, UBE2R2, UBE2S, UBE2V1, UBE2V1P10,
UBE2V2, UBE2Z, UBE3B, UBE4B, UBFD1, UBIAD1, UBL3, UBL4A, UBLCP1, UBN1, UBR7, UBTD2, UBTF, UBXN2A, UCHL3, UCKL1, UCP2, UEVLD, UFD1, UFD1-AS1, UFL1, UFM1, UGDH, UGDH-AS1, UGGT1,
UIMC1, ULBP1, ULK3, UNC119B, UNC45A, UNC5B, UNC93B1, UNK, UNKL, UPF1, UPF2, UPF3A, UPK2, UPP1, UQCC1, UQCC3, UQCC5, UQCR11, UQCRC1, UQCRH, URGCP, URGCP-MRPS24, URI1, UROD, UROS,
USB1, USE1, USF1, USH1G, USO1, USP10, USP12, USP13, USP18, USP21, USP22, USP24, USP27X, USP27X-DT, USP3, USP31, USP32, USP36, USP39, USP43, USP44, USP46, USP46-DT, USP48, USP49,
USP53, USP6NL, USP7, UTP25, UTP3, UTP4, UTP6, UVSSA, VAMP4, VAMP7, VAMP8, VANGL1, VAPA, VAPB, VARS1, VASH1, VASH2, VASP, VAT1, VAV2, VAX2, VBP1, VCF1, VCL, VCP,
VDAC2, VDAC3, VEGFA, VEPH1, VESTAR, VEZT, VGLL3, VGLL4, VIM, VIM-AS1, VIPAS39, VKORC1, VKORC1L1, VMA22, VOPP1, VPREB3, VPS13A, VPS13B, VPS13C, VPS26B, VPS28, VPS33A, VPS33B, VPS33B-DT, VPS35L,
VPS36, VPS37C, VPS45, VPS50, VPS9D1, VPS9D1-AS1, VRK2, VRK3, VSIG1, VSTM2A, VSTM2B-DT, VTI1A, VTI1B, VWA3B, VWA5B1, VWA5B2, VWA7, WAC, WARS1, WARS2, WARS2-AS1, WASF3, WASHC2A, WASL, WBP1,
WBP11, WDCP, WDFY1, WDFY3, WDR12, WDR13, WDR18, WDR19, WDR20, WDR25, WDR26, WDR4, WDR44, WDR45B, WDR47, WDR5, WDR59, WDR5B, WDR5B-DT, WDR7, WDR73, WDR74, WDR76, WDR77, WDR81,
WDR82, WDR87, WDR89, WDR91, WDR93, WDSUB1, WEE1, WHAMM, WHRN, WHSC1L2P, WIF1, WIPF1, WIPF2, WIPF3, WIPI1, WIZ, WNK1, WNT10A, WNT11, WNT5B, WNT7A, WNT9A, WNT9B, WRAP53, WRAP73,
WRNIP1, WT1, WT1-AS, WTAP, WTIP, WWC1, WWC2, WWOX, WWP1-AS1, XAB2, XKR4, XKR6, XKR7, XKR8, XKR9, XPC, XPNPEP1, XPNPEP3, XPO6, XPO7, XRCC1, XRCC4, XRCC5, XRCC6, XTBD1,
XXYLT1, XYLT1, YAF2, YAP1, YARS2, YBX2, YEATS2, YIF1B, YIPF2, YIPF4, YKT6, YLPM1, YME1L1, YPEL3, YPEL5, YTHDF1, YWHAG, YWHAH, YWHAH-AS1, YWHAZ, YY1AP1, Y_RNA, Z82244.2, Z94721.1, Z99572.1,
ZAR1L, ZBBX, ZBED3-AS1, ZBED5, ZBED6, ZBTB10, ZBTB11-AS1, ZBTB14, ZBTB16, ZBTB18, ZBTB20, ZBTB20-AS4, ZBTB21, ZBTB24, ZBTB25, ZBTB26, ZBTB34, ZBTB38, ZBTB44, ZBTB44-DT, ZBTB6, ZBTB7C, ZBTB8B, ZBTB9, ZC3H10,
ZC3H11A, ZC3H12A, ZC3H12C, ZC3H14, ZC3H15, ZC3H18, ZC3H3, ZC3H7A, ZC3HAV1, ZC3HC1, ZC4H2, ZCCHC17, ZCCHC7, ZCWPW1, ZCWPW2, ZDHHC14, ZDHHC16, ZDHHC17, ZDHHC18, ZDHHC21, ZDHHC23, ZDHHC24, ZDHHC3, ZDHHC8, ZDHHC8BP,
ZDHHC9, ZEB1, ZEB1-AS1, ZFAND1, ZFAND2A, ZFAND2A-DT, ZFAND2B, ZFAND3, ZFAND4, ZFC3H1, ZFHX2, ZFHX3, ZFHX4, ZFP28, ZFP28-DT, ZFP30, ZFP64, ZFP69, ZFP90, ZFP91, ZFPM2, ZFR, ZFX, ZFYVE16, ZFYVE27,
ZFYVE28, ZGRF1, ZHX1, ZHX1-C8orf76, ZKSCAN2, ZKSCAN3, ZKSCAN5, ZKSCAN8, ZMAT2, ZMIZ1, ZMYM2, ZMYM3, ZMYM6, ZMYND11, ZMYND12, ZMYND15, ZMYND19, ZMYND8, ZNF10, ZNF100, ZNF112, ZNF136, ZNF140, ZNF155, ZNF169,
ZNF17, ZNF18, ZNF181, ZNF182, ZNF184, ZNF185, ZNF189, ZNF19, ZNF195, ZNF200, ZNF211, ZNF213-AS1, ZNF223, ZNF226, ZNF236, ZNF239, ZNF248, ZNF25-DT, ZNF251, ZNF26, ZNF260, ZNF263, ZNF264, ZNF266, ZNF267,
ZNF274, ZNF276, ZNF277, ZNF280D, ZNF282, ZNF283, ZNF284, ZNF286A, ZNF286B, ZNF3, ZNF30, ZNF318, ZNF319, ZNF32, ZNF326, ZNF329, ZNF331, ZNF333, ZNF335, ZNF33A, ZNF34, ZNF341, ZNF341-AS1, ZNF343, ZNF345,
ZNF350, ZNF354A, ZNF354B, ZNF358, ZNF37A, ZNF37BP, ZNF382, ZNF383, ZNF384, ZNF385D, ZNF391, ZNF394, ZNF395, ZNF396, ZNF397, ZNF398, ZNF41, ZNF410, ZNF417, ZNF420, ZNF423, ZNF426, ZNF433-AS1, ZNF436, ZNF436-AS1,
ZNF438, ZNF444, ZNF449, ZNF460, ZNF460-AS1, ZNF467, ZNF470, ZNF470-DT, ZNF471, ZNF473, ZNF48, ZNF485, ZNF487, ZNF490, ZNF493, ZNF496, ZNF506, ZNF511, ZNF511-PRAP1, ZNF513, ZNF516, ZNF516-AS1, ZNF518B, ZNF519, ZNF521,
ZNF524, ZNF526, ZNF528, ZNF528-AS1, ZNF529, ZNF529-AS1, ZNF530, ZNF536, ZNF540, ZNF543, ZNF546, ZNF548, ZNF549, ZNF552, ZNF554, ZNF555, ZNF557, ZNF562, ZNF564, ZNF566, ZNF566-AS1, ZNF569, ZNF56P, ZNF570, ZNF571,
ZNF572, ZNF576, ZNF577, ZNF580, ZNF581, ZNF582, ZNF582-DT, ZNF583, ZNF585B, ZNF586, ZNF587B, ZNF589, ZNF592, ZNF593, ZNF594, ZNF594-DT, ZNF596, ZNF598, ZNF606, ZNF606-AS1, ZNF608, ZNF610, ZNF613, ZNF615, ZNF616,
ZNF619, ZNF623, ZNF629, ZNF638, ZNF639, ZNF646, ZNF648, ZNF649-AS1, ZNF652, ZNF654, ZNF66, ZNF667, ZNF667-AS1, ZNF668, ZNF687, ZNF688, ZNF689, ZNF695, ZNF696, ZNF699, ZNF70, ZNF703, ZNF704, ZNF706, ZNF710,
ZNF713, ZNF736, ZNF74, ZNF747, ZNF747-DT, ZNF75A, ZNF761, ZNF768, ZNF770, ZNF775, ZNF777, ZNF780B, ZNF782, ZNF783, ZNF786, ZNF787, ZNF789, ZNF790, ZNF790-AS1, ZNF791, ZNF793, ZNF793-AS1, ZNF799, ZNF81, ZNF821,
ZNF83, ZNF830, ZNF833P, ZNF837, ZNF839, ZNF84, ZNF84-DT, ZNF85, ZNF850, ZNF850-DT, ZNF852, ZNF860, ZNF862, ZNF865, ZNF875, ZNF879, ZNF891, ZRANB2, ZRANB2-DT, ZSCAN16-AS1, ZSCAN18, ZSCAN2, ZSCAN20, ZSCAN21, ZSCAN22,
ZSCAN26, ZSCAN31, ZSCAN5A, ZSCAN5A-AS1, ZSWIM1, ZSWIM8, ZUP1, ZXDC, ZYG11A, ZYX, ZZZ3
